Organism: Homo sapiens
Source: Harmonizome dataset PID Pathways
Set type: pathway
Association: protein-pathway associations from curated pathways
Measurement: association by literature curation

Genes (31):
- CASP1 (caspase 1)
- CHUK (component of inhibitor of nuclear factor kappa B kinase complex)
- ERC1 (ELKS/RAB6-interacting/CAST family member 1)
- IKBKB (inhibitor of nuclear factor kappa B kinase subunit beta)
- IKBKG (inhibitor of nuclear factor kappa B kinase regulatory subunit gamma)
- IL1A (interleukin 1 alpha)
- IL1B (interleukin 1 beta)
- IL1R1 (interleukin 1 receptor type 1)
- IL1R2 (interleukin 1 receptor type 2)
- IL1RN (interleukin 1 receptor antagonist)
- IRAK1 (interleukin 1 receptor associated kinase 1)
- IRAK3 (interleukin 1 receptor associated kinase 3)
- IRAK4 (interleukin 1 receptor associated kinase 4)
- JUN (Jun proto-oncogene, AP-1 transcription factor subunit)
- MAP2K6 (mitogen-activated protein kinase kinase 6)
- MAP3K3 (mitogen-activated protein kinase kinase kinase 3)
- MAP3K7 (mitogen-activated protein kinase kinase kinase 7)
- MAPK8 (mitogen-activated protein kinase 8)
- MYD88 (MYD88 innate immune signal transduction adaptor)
- NFKB1 (nuclear factor kappa B subunit 1)
- PIK3CA (phosphatidylinositol-4,5-bisphosphate 3-kinase catalytic subunit alpha)
- PIK3R1 (phosphoinositide-3-kinase regulatory subunit 1)
- PRKCI (protein kinase C iota)
- PRKCZ (protein kinase C zeta)
- RELA (RELA proto-oncogene, NF-kB subunit)
- SQSTM1 (sequestosome 1)
- TAB1 (TGF-beta activated kinase 1 (MAP3K7) binding protein 1)
- TAB2 (TGF-beta activated kinase 1 (MAP3K7) binding protein 2)
- TOLLIP (toll interacting protein)
- TRAF6 (TNF receptor associated factor 6)
- UBE2N (ubiquitin conjugating enzyme E2 N)

Gene set: IL1-mediated signaling events
Link: http://public.ndexbio.org/#/network/68fce8e7-6193-11e5-8ac5-06603eb7f303
